Organism: Mus musculus
Source: miEAA, miRTarBase mature

microRNAs (11):
mmu-miR-122-5p, mmu-miR-142a-3p, mmu-miR-3097-3p, mmu-miR-329-3p, mmu-miR-331-3p, mmu-miR-3473c, mmu-miR-362-3p, mmu-miR-717, mmu-miR-883a-3p, mmu-miR-883a-5p, mmu-miR-883b-3p

microRNA set: Zfp949
